# centriole replication

Organism: Homo sapiens
Source: miEAA, miRPathDB GO Biological process mature

microRNAs (1):
hsa-miR-6800-5p
